Disease: response to SSRI
Species: Homo sapiens
Database: DisGeNET, all sources
UMLS: C3158111
Class: Cell Function

Score 0.1 to 0.3 (28):
- CYP2D6 (cytochrome P450 family 2 subfamily D member 6 (gene/pseudogene))
- HBE1 (hemoglobin subunit epsilon 1)
- HBG2 (hemoglobin subunit gamma 2)
- MSRA (methionine sulfoxide reductase A)
- UTRN (utrophin)
- TUSC3 (tumor suppressor candidate 3)
- PLEKHM1 (pleckstrin homology and RUN domain containing M1)
- STMN2 (stathmin 2)
- PDZD2 (PDZ domain containing 2)
- FSTL4 (follistatin like 4)
- AUTS2 (activator of transcription and developmental regulator AUTS2)
- IGLV10-54 (immunoglobulin lambda variable 10-54)
- BICRA (BRD4 interacting chromatin remodeling complex associated protein)
- MTMR12 (myotubularin related protein 12)
- PPP4R3A (protein phosphatase 4 regulatory subunit 3A)
- CELF4 (CUGBP Elav-like family member 4)
- ZFAT (zinc finger and AT-hook domain containing)
- SNX29 (sorting nexin 29)
- CSMD2 (CUB and Sushi multiple domains 2)
- C4orf33 (chromosome 4 open reading frame 33)
- EGFLAM (EGF like, fibronectin type III and laminin G domains)
- UPP2 (uridine phosphorylase 2)
- DCLK2 (doublecortin like kinase 2)
- PHACTR1 (phosphatase and actin regulator 1)
- OR51B5 (olfactory receptor family 51 subfamily B member 5)
- XKR6 (XK related 6)
- NDUFA6-DT (NDUFA6 divergent transcript)
- LINC02240 (long independently transcribed non-coding RNA 2240)
